# Resistance to thyroid stimulating hormone

Organism: Homo sapiens
Source: Enrichr library Rare Diseases AutoRIF Gene Lists
Set type: genes associated with a disease
Resource: https://amp.pharm.mssm.edu/geneshot/

Genes (252):
ABCB4 ABCC2 ABCC3 ABCG5 ABCG8 ABI2 ADRB2 AGA AGRP AHR AHSG ALMS1 AMH APC APCS APOA1 APOB APOE APP ARC ATM AVP BAD BAX BCHE
BCR BID BOLL BORA BRAF C5 CA1 CA2 CAD CASP3 CBS CCK CCL2 CCR2 CD14 CD34 CD36 CD4 CES2 CGA CHDH CIDEA CIDEC CLC CORT
CREB1 CREBBP CRH CRP CTNS CYP19A1 CYP1A1 DBP DDIT3 DDT DIO1 DIO2 DIO3 DNMT3A DNMT3B DUOX1 DUOX2 EBP EGF EGFR ENDOG ENHO ERBB2 ERG ESRRG
F2 F3 FAAH FANCC FAS FGF1 FGF19 FGF21 FGF23 FGFR1 FH FOXE1 FSHB GAL GATA2 GCG GHR GHRH GK GNAS GNRHR GPD1 GPD2 GPX3 GRIP1
GSTA2 GSTK1 GSTM4 HAMP HBA1 HDAC4 HESX1 HP HS6ST2 ICAM1 IDS IGF1 IGF1R IGFBP3 IGSF1 IL6 INS IRS1 JAK2 KCNQ4 KDR KIT KLF9 KY LARS1
LDLR LEP LEPR LHX3 LPO MAF MAFA MAG MARCO MBP MC4R ME1 MECP2 MED13 MMUT MOGAT1 MOK MOS MSC MTOR MTR MYL4 NCOA1 NCOA2 NCOA3
NCOR1 NCOR2 NES NOTCH1 NPY NR1H3 NR2C2 OPN1LW OPN1MW PAPPA PAX8 PDE4D PDX1 PGC PIP PLAT POLE POLR2A POMC POU1F1 PPARGC1A PPID PREB PRKAR1A PRKN
PRL PROM1 PROP1 PTEN PTH PVR PYY RAN RBP4 RCAN2 REN RET RETN RHEB RHO RORC SCARB1 SECISBP2 SELENOO SERPINE1 SHBG SIRT1 SLC16A10 SLC16A2 SLC26A4
SLC26A5 SLC2A1 SLC2A4 SLC52A2 SLCO1C1 SMAD4 SMS SOD1 SOST SRC SREBF1 SRI STAR STC1 STX16 SULT1B1 SUMO1 SUV39H1 TAB2 TBP TEF TG THRA THRB THRSP
TLE5 TNF TPO TPR TPST2 TRAC TRH TRHR TSC1 TSC2 TSC22D3 TSHB TSHR TTF1 TTF2 TTPA TTR TUB TYR UCP1 UCP3 UGT1A1 UGT1A6 VDR VEGFA
VIP ZNF764
